Organism: Homo sapiens
Source: ChEA3 tissue library, skin
Content: genes co-expressed with the factor in samples of this tissue

Co-expressed genes (300):
RPSAP13, CTD-2613O8.1, EIF5AP3, IFIT1P1, ATP6V0E1P1, SUGT1P2, AKIRIN2P1, NPM1P9, BANF1P1, OPN1MW, NRG4, ATAD5, AC026271.5, RASGRP4, GPANK1, RP11-391J13.1, CALML4, MTCO2P19, RP13-210D15.9, MLH3, ZNF717, TRIM45, DCAF10, RP11-277I20.3, IQCB1,
BRCA1, RPL23AP32, CRELD2, RIOK1, RPL23AP39, UBE2Q2P1, RP3-365I19.2, UQCRHP3, ZFP69, SIRT4, ASIC3, MLYCD, RP11-397A15.4, MDH1B, TAF3, AMZ2P1, KCNMB3, CENPU, RMI2, AGKP1, TRNT1, RP1-73A14.1, CPT2, INIP, SIDT2,
MROH8, GRTP1, FRMD5, CHAF1A, PRR5-ARHGAP8, TATDN2P2, STX1B, HMGB1P14, CEP97, TTLL10, LILRB1, RPS11P5, MTUS2, MTND2P16, AP000275.65, NPIPA5, ST13P18, CCDC73, MTFR1, RP11-70F11.2, RBM4B, DAB1, KB-1683C8.1, NPIPB1P, RNF214,
THRAP3, NEMP2, SAPCD1, FAM153CP, GTF2IRD2, STRAP, VEZF1, NSRP1, RP11-613F7.1, WHAMMP2, E2F3P2, RPS14P4, KDM5A, SLC12A8, PEAR1, ZNF793, HMGN1P38, KRT90P, RP11-169L17.3, MPPE1, CEP295, DIRAS2, TMEM145, ELOCP33, IL15RA,
DYNLT2B, RBM20, CTSW, RP11-706O15.8, CCDC150, RPS11P6, RHBG, NFE2L2, ZNF876P, GTPBP3, POLD3, FHIT, RP5-966M1.7, TM4SF19, CEACAM8, RP11-124D2.7, POU5F1P5, CDADC1, NFKBID, POP4, AL353898.1, VENTXP4, RP11-531F16.3, RPL21P41, SANBR,
CTD-2583A14.11, GATD1, RP11-397G5.2, HMGN1P10, FNBP1P1, RP3-468K18.5, KIN, SCIMP, PNLIPRP1, PCDHGA1, CDH17, DNAAF6, ACTG1P9, AC111200.2, AL645728.1, HNRNPCP8, TEX11, SLC9B1, UNGP1, CEACAM22P, RPS15AP10, MEFV, RP11-597G23.1, IZUMO2, RP11-44D5.1,
DDX46, RP11-757C15.4, FBXO43, MAP4K1, RP11-404E12.1, DNAJC30, PSMF1, DNAJB13, FRMPD3, HCN3, EIF3EP2, DDX1, CSTL1, SYP, NPM1P17, PDE6B, KCNK3, MAGEB10, RPS20P1, FTLP6, HPS4, ATP1A4, PHLDB3, VWC2, AL360294.1,
SMIM10L1, CTB-159G17.3, RP11-314N13.10, ADGRD2, RUSF1, TMEM106A, IGHVII-23-1, FUT6, SNTG1, RP11-457M11.6, RP11-8P13.1, RP11-583F2.1, AC090154.1, BNIP3P37, RP3-340B19.2, WDR93, AC105339.1, ASB18, MYL10, KLF3P1, HMGB1P8, ATP6V0D2, TRIM60, SULT2A1, HELLS,
CCDC200, RFXANK, DCST2, USP14, C5AR2, CYP1A2, RPL32P34, FBXW10, WDR97, RP11-231P20.6, MTCYBP22, NCR1, ARHGEF19, AC005176.2, ABCC6, LILRA6, CTC-281F24.3, AP006285.1, AP006285.2, SRARP, KRTAP9-6, ZNF544, NYAP2, MTCO1P25, CATIP,
LSM6P2, ANKRD36C, RASGRP3, DHRSX, CTB-134H23.3, MDS2, HSCB, RP11-270M14.1, ALDH7A1, DNA2, RP11-1348G14.1, ZNF169, C2orf15, RASL10B, CLLU1, PCDH11Y, CATSPERG, AL354828.2, HCAR1, LHFPL6, CDH18, CDC45, C1orf167, ANKRD62, PRLHR,
BSND, TBC1D30, AARD, ZNF713, AC244489.1, AC019109.1, CICP12, PRR13P5, TMSB15B, AC006335.11, IGHVII-30-43, HSPB9, ACTN4P1, PYHIN1, PRSS40A, NPIPA8, HSPE1P10, RP11-52B19.10, MKRN9P, HTR3B, FPR2, DFFB, HAMP, TMEM105, AC110926.4,
RP1-217P22.2, RNGTT, MT1M, NECTIN4-AS1, APC, CD22, EIF5AP2, SLC5A5, RPL7L1, GINS3, GPR82, AC005086.2, DNAJC15, DOCK8-AS1, CFAP97D1, RPS18P6, IGHVII-20-3, IL12RB1, FAM177A1, MRPS17P1, RRM2, PHIP, NLRP12, TERB1, ENY2

Transcription factor: E2F2 (E2F transcription factor 2)
